Gene list: increased epididymis weight
Species: Mus musculus (genes given as human orthologs)
Database: Harmonizome dataset MPO Gene-Phenotype Associations
Description: increase in the average weight of the elongated structure connected to the posterior surface of the testis that transports, stores, and matures spermatozoa between testis and vas deferens (Mammalian Phenotype Ontology, MP_0004928)
Link: http://www.informatics.jax.org/searches/Phat.cgi?id=MP:0004928
Set type: phenotype
Association: gene-phenotype associations from phenotyping studies of knockout mice
Measurement: association by various assays depending on phenotype

Genes (7):
CHST8, CXCR2, FOXI1, HEXB, LHCGR, NR0B2, SLC22A5
